microRNA set: MIR402
Organism: Arabidopsis thaliana
Source: miEAA, miRBase Family precursor

microRNAs (1):
- ath-MIR402
